# regulation of neuroinflammatory response

Organism: Mus musculus
Source: miEAA, miRPathDB GO Biological process mature

microRNAs (2):
mmu-miR-1948-3p, mmu-miR-568
